GO term: hypoxanthine transport
Species: Danio rerio
Database: Gene Ontology annotations
Description: The directed movement of hypoxanthine, 6-hydroxypurine, into, out of or within a cell, or between cells, by means of some agent such as a transporter or pore.
Identifier: GO:0035344
Synonyms: 6-hydroxypurine transport; hypoxanthine transmembrane transport
Parent terms: is a purine nucleobase transport
Aspect: biological process
Evidence codes: IBA biological aspect of ancestor

Genes annotated directly (1):
- slc29a2 (solute carrier family 29 member 2): involved in, IBA
